# proximal straight tubule development

Organism: Danio rerio
Source: Gene Ontology annotations
Aspect: biological process
Evidence codes: IGI genetic interaction; IMP mutant phenotype

The process whose specific outcome is the progression of the proximal straight tubule over time, from its formation to the mature structure. The proximal straight tubule is the part of the descending limb that extends from the proximal convoluted tubule to the descending thin tubule.

Genes annotated directly (1):
- sim1a (SIM bHLH transcription factor 1a): acts upstream of or within, IGI with sim1a PMID:30475208; IMP PMID:30475208

Identifier: GO:0072020
Synonyms: S3 development
Parent terms: is a nephron tubule development; part of proximal tubule development
